Organism: Mus musculus
Source: Gene Ontology annotations
Aspect: biological process
Evidence codes: IBA biological aspect of ancestor; IEA electronic annotation; ISO sequence orthology

Genes annotated directly (4):
- Cyp4f14 (cytochrome P450, family 4, subfamily f, polypeptide 14): involved in, IBA; ISO
- Cyp4f15 (cytochrome P450, family 4, subfamily f, polypeptide 15): involved in, ISO
- Cyp4f18 (cytochrome P450, family 4, subfamily f, polypeptide 18): involved in, IBA; ISO
- Cyp4f40 (cytochrome P450, family 4, subfamily f, polypeptide 40): involved in, IBA

Genes annotated directly: involved in, IEA (8):
Cyp4a10, Cyp4a12a, Cyp4a12b, Cyp4a14, Cyp4a29, Cyp4a30b, Cyp4a31, Cyp4a32

GO term: leukotriene B4 catabolic process
The chemical reactions and pathways resulting in the breakdown of leukotriene B4, a leukotriene composed of (6Z,8E,10E,14Z)-eicosatetraenoic acid having (5S)- and (12R)-hydroxy substituents.
Identifier: GO:0036101
Synonyms: leukotriene B4 breakdown; leukotriene B4 catabolism; leukotriene B4 degradation; LTB4 catabolism
Parent terms: is a leukotriene catabolic process; is a leukotriene B4 metabolic process; is a long-chain fatty acid catabolic process; is a icosanoid catabolic process
